Compound: Rhc 80267
Species: Homo sapiens
Database: DSigDB
Evidence: ChEMBL activity

Targets (2):
- DAGLA (diacylglycerol lipase alpha)
- DAGLB (diacylglycerol lipase beta)
